Organism: Drosophila melanogaster
Source: FlyEnrichr library GO Biological Process GeneRIF
Set type: genes linked to the term through PubMed papers that mention both

Genes (10):
- TrpA1 (Transient receptor potential cation channel A1)
- cnc (cap-n-collar)
- boss (bride of sevenless)
- DJ-1alpha (DJ-1alpha)
- Idh (Isocitrate dehydrogenase)
- RyR (Ryanodine receptor)
- Hsp70Aa (Heat shock protein 70 Aa)
- mol (moladietz)
- Hsp27 (Heat shock protein 27)
- Hsp83 (Heat shock protein 83)

Gene set: regulation of reactive oxygen species metabolic process (GO:2000377)
